Gene set: Hemoglobin Measurement
Species: Homo sapiens
Database: Harmonizome dataset DisGeNET Gene-Phenotype Associations
Link: https://www.disgenet.org/browser/0/1/0/C0518015
Set type: phenotype
Association: gene-phenotype associations curated from genetic association studies
Measurement: genetic association by data aggregation from genome-wide association and other genetic association studies

Genes (114):
MPST, PRKCE, DNM3, PFKM, OR51B5, HBS1L, RANBP10, NYAP1, TMEM79, MARCHF8, SBF2, ABCA6, AFF1, SHROOM3, CCND3, BICC1, NRG4, CLDN14, VMP1, TEX9, LIPC, BTNL2, DENND2B, MITF, ATXN2,
MIDEAS, HLA-A, GNB2, SMAD7, VLDLR, EPAS1, LINC02210-CRHR1, RGS14, TXNL4B, NT5DC2, TFR2, PRKAR1B, LUC7L, G6PD, TIMM23, TRPS1, MNS1, KLF7, FAM234A, GMDS, MTX1, H2AC6, ABO, GPRC5A, EGLN2,
MYRF, STK36, ALDH2, UGT8, WNT3, TFCP2L1, PPARG, TMEM258, HDGFL2, TTC33, CCDC27, BCL11A, NPRL3, PLCG1, DCDC1, ZNF641, EXOC8, PSD4, HFE, KCNN4, AP3D1, HK1, HBD, VEGFA, MECOM,
POU5F1, ESR2, HBE1, DENND4A, PROX1, HPR, ALDH1A2, THRB, DOT1L, HLA-B, PNPLA3, ATP2B4, SPATA33, VAV2, THBS3, SH2B3, NDUFAF6, ZC3H4, UVRAG, GMPR, PLIN4, BCAS3, TMPRSS6, A4GALT, NASP,
RCL1, TYMP, KLHL29, HBG2, TRIM58, SIM2, RSPO3, PIEZO1, GLIS3, PFAS, POMP, RAB11A, PRKAG2, EXOC3
